Organism: Homo sapiens
Source: Harmonizome dataset GeneRIF Biological Term Annotations
Set type: biological term
Association: gene-biological term associations from literature-supported statements describing functions of genes
Measurement: association by literature curation

Genes (148):
- ABCA1 (ATP binding cassette subfamily A member 1)
- ABCB1 (ATP binding cassette subfamily B member 1)
- ADAM17 (ADAM metallopeptidase domain 17)
- ADCY2 (adenylate cyclase 2)
- ADCY4 (adenylate cyclase 4)
- ADCY6 (adenylate cyclase 6)
- AKT1 (AKT serine/threonine kinase 1)
- ANXA2 (annexin A2)
- APH1A (aph-1A gamma-secretase subunit)
- APOA1 (apolipoprotein A1)
- APOBEC3G (apolipoprotein B mRNA editing enzyme catalytic subunit 3G)
- APP (amyloid beta precursor protein)
- AR (androgen receptor)
- ARHGAP35 (Rho GTPase activating protein 35)
- BACE1 (beta-secretase 1)
- BST2 (bone marrow stromal cell antigen 2)
- CACNA1C (calcium voltage-gated channel subunit alpha1 C)
- CACNA1D (calcium voltage-gated channel subunit alpha1 D)
- CAV1 (caveolin 1)
- CAV3 (caveolin 3)
- CBL (Cbl proto-oncogene)
- CCR5 (C-C motif chemokine receptor 5)
- CD28 (CD28 molecule)
- CD36 (CD36 molecule (CD36 blood group))
- CD3E (CD3 epsilon subunit of T-cell receptor complex)
- CD4 (CD4 molecule)
- CD40 (CD40 molecule)
- CD40LG (CD40 ligand)
- CD44 (CD44 molecule (IN blood group))
- CD63 (CD63 molecule)
- CD81 (CD81 molecule)
- CD86 (CD86 molecule)
- CD9 (CD9 molecule)
- CDH13 (cadherin 13)
- CERK (ceramide kinase)
- CFTR (CF transmembrane conductance regulator)
- CLIP3 (CAP-Gly domain containing linker protein 3)
- CLN3 (CLN3 lysosomal/endosomal transmembrane protein, battenin)
- CRP (C-reactive protein)
- CSK (C-terminal Src kinase)
- CXCR4 (C-X-C motif chemokine receptor 4)
- DCC (DCC netrin 1 receptor)
- DHCR24 (24-dehydrocholesterol reductase)
- DUOX1 (dual oxidase 1)
- EGFR (epidermal growth factor receptor)
- EMP2 (epithelial membrane protein 2)
- EPOR (erythropoietin receptor)
- EZR (ezrin)
- F2R (coagulation factor II thrombin receptor)
- FAS (Fas cell surface death receptor)
- FASLG (Fas ligand)
- FCGR2A (Fc gamma receptor IIa)
- FCGR3A (Fc gamma receptor IIIa)
- FGFR2 (fibroblast growth factor receptor 2)
- FLOT2 (flotillin 2)
- FPR2 (formyl peptide receptor 2)
- GAS1 (growth arrest specific 1)
- GNAS (GNAS complex locus)
- GNLY (granulysin)
- GP5 (glycoprotein V platelet)
- GP6 (glycoprotein VI platelet)
- GP9 (glycoprotein IX platelet)
- HNRNPA1 (heterogeneous nuclear ribonucleoprotein A1)
- HTR7 (5-hydroxytryptamine receptor 7)
- ICAM1 (intercellular adhesion molecule 1)
- IFNG (interferon gamma)
- IGF1 (insulin like growth factor 1)
- IL2RA (interleukin 2 receptor subunit alpha)
- IL4 (interleukin 4)
- IL4R (interleukin 4 receptor)
- IRF3 (interferon regulatory factor 3)
- ITGB1 (integrin subunit beta 1)
- KCNJ3 (potassium inwardly rectifying channel subfamily J member 3)
- KCNQ1 (potassium voltage-gated channel subfamily Q member 1)
- KCNQ5 (potassium voltage-gated channel subfamily Q member 5)
- LCK (LCK proto-oncogene, Src family tyrosine kinase)
- LCP2 (lymphocyte cytosolic protein 2)
- LRP1 (LDL receptor related protein 1)
- LRP6 (LDL receptor related protein 6)
- MAPK1 (mitogen-activated protein kinase 1)
- MAPK3 (mitogen-activated protein kinase 3)
- MIF (macrophage migration inhibitory factor)
- MIR138-1 (microRNA 138-1)
- MYO1C (myosin IC)
- NCSTN (nicastrin)
- NFKB1 (nuclear factor kappa B subunit 1)
- NOX1 (NADPH oxidase 1)
- NTN1 (netrin 1)
- NUCLEOLIN (nucleolin multifunctional protein)
- OLR1 (oxidized low density lipoprotein receptor 1)
- ORAI1 (ORAI calcium release-activated calcium modulator 1)
- P2RX1 (purinergic receptor P2X 1)
- P2RX2 (purinergic receptor P2X 2)
- P2RX3 (purinergic receptor P2X 3)
- P2RX4 (purinergic receptor P2X 4)
- PDGFRB (platelet derived growth factor receptor beta)
- PECAM1 (platelet and endothelial cell adhesion molecule 1)
- PHB1 (prohibitin 1)
- PIK3CA (phosphatidylinositol-4,5-bisphosphate 3-kinase catalytic subunit alpha)
- PIK3CG (phosphatidylinositol-4,5-bisphosphate 3-kinase catalytic subunit gamma)
- PLAUR (plasminogen activator, urokinase receptor)
- PLCG1 (phospholipase C gamma 1)
- PLSCR1 (phospholipid scramblase 1)
- PRKCQ (protein kinase C theta)
- PRKCZ (protein kinase C zeta)
- PROM1 (prominin 1)
- PSEN1 (presenilin 1)
- PTEN (phosphatase and tensin homolog)
- PTGS2 (prostaglandin-endoperoxide synthase 2)
- PTK2 (protein tyrosine kinase 2)
- PTPN11 (protein tyrosine phosphatase non-receptor type 11)
- PTPN6 (protein tyrosine phosphatase non-receptor type 6)
- PTPRC (protein tyrosine phosphatase receptor type C)
- PTPRZ1 (protein tyrosine phosphatase receptor type Z1)
- RALA (RAS like proto-oncogene A)
- RALB (RAS like proto-oncogene B)
- RANBP9 (RAN binding protein 9)
- RBL2 (RB transcriptional corepressor like 2)
- RDH10 (retinol dehydrogenase 10)
- RGS16 (regulator of G protein signaling 16)
- RHOG (ras homolog family member G)
- RND1 (Rho family GTPase 1)
- RND3 (Rho family GTPase 3)
- SCP2 (sterol carrier protein 2)
- SDC1 (syndecan 1)
- SDC4 (syndecan 4)
- SELPLG (selectin P ligand)
- SERPINA1 (serpin family A member 1)
- SIGMAR1 (sigma receptor chaperone 1)
- SLC6A3 (solute carrier family 6 member 3)
- SORT1 (sortilin 1)
- SPHK1 (sphingosine kinase 1)
- SRC (SRC proto-oncogene, non-receptor tyrosine kinase)
- STAT6 (signal transducer and activator of transcription 6)
- STIM1 (stromal interaction molecule 1)
- STX12 (syntaxin 12)
- SYK (spleen associated tyrosine kinase)
- TBK1 (TANK binding kinase 1)
- TLR2 (toll like receptor 2)
- TLR4 (toll like receptor 4)
- TLR6 (toll like receptor 6)
- TLR9 (toll like receptor 9)
- TNFRSF21 (TNF receptor superfamily member 21)
- TRPC1 (transient receptor potential cation channel subfamily C member 1)
- TXNRD1 (thioredoxin reductase 1)
- UTRN (utrophin)
- VNN1 (vanin 1)
- WAS (WASP actin nucleation promoting factor)

Gene list: raft
